# Lys-CoA

Organism: Homo sapiens
Source: Probes & Drugs

Targets (4):
- CREBBP (CREB binding lysine acetyltransferase): biochemical pActivity 7.72
- EP300 (EP300 lysine acetyltransferase): inhibitor; biochemical pActivity 6.3; cellular pActivity 8.49
- KAT2B (lysine acetyltransferase 2B): inhibitor
- KAT5 (lysine acetyltransferase 5): biochemical pActivity 4.53
